microRNA set: Golgi-associated vesicle lumen (GO:0070931)
Species: Homo sapiens
Database: miEAA, GO Annotations indirect mature

microRNAs (19):
hsa-miR-29b-3p, hsa-miR-339-5p, hsa-miR-19b-3p, hsa-miR-107, hsa-miR-15a-5p, hsa-miR-1267, hsa-miR-421, hsa-miR-29a-3p, hsa-miR-29c-3p, hsa-miR-298, hsa-miR-653-5p, hsa-miR-26b-5p, hsa-miR-16-5p, hsa-miR-9-5p, hsa-miR-124-3p, hsa-miR-505-3p, hsa-miR-7159-5p, hsa-miR-17-5p, hsa-miR-328-3p
